Transcription factor: HB5 (AT5G65310)
Organism: Arabidopsis thaliana
Source: AGRIS AtRegNet (part 6 of 6)

DAP-seq targets, PMID 27203113, continued:
GPX7, GR-RBP2, GR1, GRF1, GRF11, GRF2, GRF3, GRF4, GRF5, GRF6, GRF7, GRF8, GRH1, GRI, GRL, GRP14, GRP17, GRP19, GRP2, GRP23, GRP2B, GRP3S, GRP5, GRX480, GrxC5,
GRXS13, GRXS17, GS2, GSA1, GSH1, GSH2, GSK1, GSL03, GSL04, GSL05, GSL09, GSL1, GSL10, GSL12, GSO1, GSR 1, GSR2, GSTF10, GSTF12, GSTF14, GSTF4, GSTU1, GSTU11, GSTU12, GSTU15,
GSTU16, GSTU18, GSTU19, GSTU21, GSTU23, GSTU25, GSTU26, GSTU27, GSTU28, GSTU3, GSTU4, GSTU6, GSTU8, GSTU9, GSTZ2, GT18, GT2, GT72B1, GTB1, GTE6, GTE7, GTE8, GTF2H2, GTG2, GTL1,
GTR1, GTR2, GulLO2, GulLO3, GulLO5, GulLO7, GUN1, GUS1, GUS2, GUS3, GUT15, GXMT1, GYRB2, GYRB3, H2AXA, HA1, HA11, HA2, HA3, HA5, HA7, HAB2, HAC1, HAC2, HAC5,
HAG1, HAI2, HAI3, HAK5, HAM1, HAM3, HAM4, HAP13, HAP8, Haspin, HAT1, HAT14, HAT2, HAT22, HAT3, HAT9, HB-1, HB-12, HB-2, HB-3, HB-7, HB-8, HB1, HB16, HB17,
HB2, HB21, HB22, HB23, HB24, HB25, HB26, HB27, HB28, HB30, HB31, HB32, HB33, HB34, HB4, HB40, HB5, HB52, HB53, HB6, HCA2, HCC2, HCF101, HCF106, HCF136,
HCF152, HCF153, HCF208, HCF243, HDA15, HDA6, HDA7, HDG1, HDG10, HDG11, HDG2, HDG3, HDG4, HDG8, HDG9, HDK, HDT4, HEB2, HEC1, HEC3, HEMA1, HEMA2, HEMD, HEMG2, HEN1,
HEN2, HERK1, HERK2, HEXO2, HEXO3, HFR1, HHP2, HHP4, HINT3, HIPL2, HIPP20, HIPP21, HIPP22, HIPP25, HIRA, HIS4, HISN6B, HIT1, HK2, HK5, HKL1, HKL3, HKT1, HL, HLS1,
HMA2, HMA4, HMA5, HMG1, HMGA, HMGB1, HMGB3, HMT-1, HO2, HO4, HOL1, HOL2, Hop1, HOS3-1, HOT5, HP6, HPL1, HPR3, HPT1, HR1, HR3, HR4, HRD, Hrd1B, HRS1,
HSBP, HSD2, HSF4, HSFA6B, HSFA7A, HSFB3, HSFB4, HSFC1, HSI2, HSL1, HSL2, HSP17.4, HSP70T-2, HSP81-2, Hsp81.4, Hsp89.1, HSP90.1, HSP91, HT1, HTA11, HTA6, HTB9, HUA1, HVA22C, HVA22D,
HVA22E, HVA22F, HVA22G, HVA22H, HVA22J, HWI1, HWS, HXK1, HXK2, HXK3, HY5, HYH, HYR1, IAA1, IAA12, IAA14, IAA15, IAA18, IAA2, IAA28, IAA30, IAA33, IAA6, IAA7, IAA9,
IAGLU, IAMT1, IAR3, IBH1, IBM1, IBR1, IBR5, IBS1, ICE1, ICK1, ICK3, ICK5, ICK6, ICL, ICME-LIKE1, ICME-LIKE2, ICR1, ICS2, IDA, IDD1, IDD11, IDD12, IDD14, IDD16, IDD2,
IDD4, IDD5, IDD7, IDH1, IDL1, IDL2, IDL3, IDL4, IDL5, IGMT1, IGMT2, IGMT3, IGMT5, IIL1, ILL3, ILL6, ILR2, ILR3, IM, IMD1, IMK2, IMPA-4, IMPA-5, IMS2, IND,
INO, INP1, INT1, INT2, INV-E, IOS1, IP5PI, IP5PII, iPGAM2, IPK1, IPP1, IPT1, IPT2, IPT3, IPT5, IPT7, IPT9, IQD1, IQD12, IQD19, iqd2, IQD22, IQD23, IQD25, IQD26,
IQD27, IQD28, IQD29, IQD30, Iqd4, IQD5, iqd9, IRE1-1, IRT1, IRT2, IRX12, IRX14, IRX15, IRX3, IRX9, IRX9-L, ISA1, ISPF, ITN1, IVD, IWS1, J2, J20, J3, J8,
JAG, JAL22, JAL23, JAL31, JAL33, JAL34, JAR1, JAX1, JAZ1, JAZ3, JAZ4, JAZ8, JKD, JLO, JMJ14, JMT, JOSL, JP630, JR1, JRG21, KAB1, KAC2, KAI2, KAK, KAN,
KAN2, KAN3, KAPP, KAS III, KASI, KAT1, KAT2, KAT3, KCO2, KCO3, KCO5, KCO6, KCR2, KCS1, KCS10, KCS12, KCS13, KCS16, KCS2, KCS20, KCS21, KCS3, KCS5, KCS6, KCS8,
KDR, KEA1, KEA3, KEA5, KEU, KICP-02, KIN11, Kin3, KINESIN-12B, KINESIN-13A, KING1, KIPK, KIS, KLCR2, KMS1, KNAT1, KNAT2, KNAT3, KNAT4, KNAT6, KNAT7, KOR2, KP1, KRP2, KRP6,
KT1, KT2, KT2/3, KT5, KUF1, KUP10, KUP11, KUP6, KUP9, LAC1, LAC10, LAC12, LAC16, LAC17, LAC2, LAC5, LAC7, LAC8, LACS1, LACS2, LACS3, LACS4, LACS6, LACS9, LAF1,
LAG1, LAG13, LARP1c, LARP6a, LAS, LAS1, LATE, LAX1, LAX2, LAX3, LAZ5, LBD1, LBD11, LBD14, LBD15, LBD16, LBD18, LBD20, LBD21, LBD25, LBD26, LBD27, LBD29, LBD32, LBD33,
LBD35, LBD37, LBD38, LBD39, LBD40, LBD42, LBD8, LBD9, LBO1, LCBK1, LCD, LCR, LCR1, LCR11, LCR12, LCR13, LCR14, LCR16, LCR17, LCR19, LCR2, LCR20, LCR21, LCR22, LCR24,
LCR25, LCR26, LCR27, LCR28, LCR29, LCR3, LCR30, LCR31, LCR32, LCR34, LCR35, LCR36, LCR37, LCR38, LCR39, LCR4, LCR42, LCR45, LCR46, LCR47, LCR48, LCR49, LCR5, LCR50, LCR52,
LCR58, LCR59, LCR6, LCR60, LCR61, LCR62, LCR63, LCR66, LCR68, LCR69, LCR7, LCR72, LCR73, LCR75, LCR76, LCR80, LCR81, LCR83, LCV2, LDL2, LEA18, LEA3, LEA7, LEC2, LECRKA4.2,
LEJ2, LEP, LETM1, LEW3, LFR, LGO, LGT9, LHCA2, LHCB2.1, LHCB3, LHT1, LHT7, LIG6, LIL3:1, LINC1, LINC2, LINC3, LIP1, LIS, LLG3, LNG1, LNG2, LOB, LOG1, LOG2,
LOG3, LOG4, LOG6, LOG7, LOG8, LOG9, LOL1, LON3, LON4, LOS1, LOS4, LOV1, LOX1, LOX2, LOX3, LOX4, LOX5, LOX6, LP1, LPA19, LPAT4, LPLAT2, LPP3, LPP4, LPPbeta,
LPR1, LPR2, LpxA, LpxK, LRL1, LRL2, LRR XI-23, LRX3, LSH1, LSH10, LSH2, LSH3, LSH4, LSH5, LSH6, LSH7, LSH8, LSH9, LSM1A, LSM3A, LSM6A, LSM6B, LSU1, LSU2, LSU3,
LSU4, LTA3, LTL1, LTP, LTP12, LTP2, LTP3, LTP4, LTP5, LTPG1, LTPG2, LUG, LUL3, LUP1, LUP2, LUP5, LURE1.2, LURP1, LYK3, LYK4, LysoPL2, LZF1, M17, MAA3, MAB1,
MAD1, MAF1, MAF4, MAG2, MAKR1, MAKR2, MAKR3, MAKR4, MAKR5, MAKR6, MAM1, MAMI, MAN1, MAN2, MAN5, MAP18, MAP1C, MAP1D, MAP2B, MAP3KA, MAP65-1, MAP65-7, MAP65-8, MAP70-1, MAP70-2,
MAP70-5, MAPKKK13, MAPKKK14, MAPKKK15, MAPKKK16, MAPKKK17, MAPKKK18, MAPKKK20, MAPKKK21, MAPKKK6, MAPR3, MAT3, MAX2, MBD13, MBD7, MBP1, MBP2, MC3, MC6, MCA1, MCC1, MCM5, MCM9, MCT1, MCT2,
MDAR1, MDAR4, MDH, MDHAR, MDO1, MDP40, MEA, MEB2, MED21, MED9, MEE11, MEE12, MEE13, MEE14, MEE15, MEE16, MEE21, MEE23, MEE27, MEE29, MEE3, MEE38, MEE4, MEE44, MEE55,
MEE56, MEE59, MEE62, MEE66, MEE9, MEF22, MEK1, MEKK1, MEMB11, MES1, MES10, MES16, MES17, MES9, MGD2, MGDC, MGH3, MGL, MGP1, MGT5, MHX, MIF1, MIF3, MIM, MIOX2,
MIOX4, MIOX5, MIPS1, MIR156a, MIR156c, MIR156d, MIR156e, MIR157a, MIR157c, MIR157d, MIR158b, MIR159a, MIR159c, MIR160a, MIR160b, MIR160c, MIR161, MIR162b, MIR163, MIR164a, MIR164b, MIR164c, MIR165a, MIR166a, MIR166b,
MIR166d, MIR166e, MIR166f, MIR167a, MIR167c, MIR167d, MIR168a, MIR168b, MIR169c, MIR169d, MIR169i, MIR170, MIR171b, MIR172a, MIR172b, MIR172c, MIR172d, MIR172e, MIR173, MIR2111a, MIR2111b, MIR319a, MIR319b, MIR390a, MIR390b,
MIR391, MIR393a, MIR393b, MIR395c, MIR395d, MIR395f, MIR396a, MIR396b, MIR397a, MIR397b, MIR399a, MIR399e, MIR399f, MIR404, MIR405a, MIR406, MIR407, MIR417, MIR418, MIR426, MIR771, MIR775, MIR776, MIR778, MIR779,
MIR781a, MIR823, MIR826a, MIR829, MIR842, MIR844, MIR846, MIR849, MIR858a, MIR863, MIR865, MIR866, MIR867, MIR869, MIRO2, MIS12, MKK7, MKK9, MKP1, MKS1, ML1, ML2, ML3, ML4, ML5,
MLH1, MLH3, MLO1, MLO11, MLO12, MLO14, MLO2, MLO3, MLO4, MLO6, MLO8, MLO9, MLP-300B, MLP168, MLP28, MLP328, MLP329, MLP34, MLP423, MLP43, MLS, mMDH2, MMP, MMT, MMZ2,
MNP, MO1, MOB1-like, MOM, MOR1, MORF4, MORF6, MOS1, MOS11, MP, MPC, MPI7, MPK1, MPK15, MPK18, MPK19, MPK20, MPK3, MPK4, MPK5, MPK9, MPL1, MRB1, MRE11, MRH1,
MRH6, MRN1, MRPL11, MRU1, MS1, MS2, mSFC1, MSH1, MSH2, MSH3, MSH5, MSH6, MSI3, MSL10, MSL3, MSL5, MSR1, MSR2, MSRB1, MSRB2, MSRB5, MSRB7, MSRB9, MSS1, MT2A,
MT3, mtACP2, mtACP3, MTHFR2, mtLPD1, mtLPD2, MTM1, MTN1, MTO1, MTO3, MTPA1, MUB1, MUB5, MUB6, MUG1, MUG7, MUM2, MUM4, MUR1, MUR4, MUS81, MVD1, MVP1, MYB0, MYB1,
MYB10, MYB100, MYB101, MYB102, MYB104, MYB105, MYB107, MYB108, MYB11, MYB112, MYB113, MYB114, MYB115, MYB116, MYB117, MYB118, MYB119, MYB12, MYB120, MYB121, MYB122, MYB13, MYB14, MYB15, MYB2,
MYB20, MYB21, MYB22, MYB23, MYB24, MYB25, MYB26, MYB27, MYB28, MYB29, MYB3, MYB30, MYB305, MYB31, MYB33, MYB34, MYB36, MYB37, MYB39, MYB3R-5, MYB4, MYB40, MYB42, MYB43, MYB45,
MYB46, MYB47, MYB48, MYB49, MYB4R1, MYB50, MYB51, MYB52, MYB53, MYB55, MYB57, MYB58, MYB59, MYB6, MYB60, MYB61, MYB62, MYB63, MYB64, MYB65, MYB66, MYB68, MYB69, MYB7, MYB70,
MYB72, MYB73, MYB74, MYB76, MYB78, MYB79, MYB81, MYB83, MYB84, MYB85, MYB86, MYB87, MYB89, MYB9, MYB90, MYB92, MYB93, MYB94, MYB95, MYB96, MYB98, MYBC1, MYBL2, MYBR1, MYC2,
MYC3, MYC4, MYR1, NAC003, NAC007, NAC011, NAC012, NAC014, NAC019, NAC023, NAC032, NAC036, NAC038, NAC042, NAC045, NAC046, NAC047, NAC052, NAC058, NAC060, NAC061, NAC066, NAC067, NAC070, NAC071,
NAC074, NAC075, NAC076, NAC077, NAC080, NAC083, NAC084, NAC086, NAC088, NAC090, NAC095, NAC096, NAC097, NAC099, NAC1, NAC100, NAC101, NAC105, NAC13, NAC2, NAC3, NAC6, NACA2, NAD-ME1, NADK1,
NADK2, NADP-ME2, NAGS1, NAI1, NAI2, NAK, NAKR2, NAM, NAMT1, NANA, NAP, NAP12, NAP1;3, NAP5, NAP57, NAPRT2, NAS1, NAS2, NAS3, NAS4, NAT8, NAXT1, NCED2, NCED3, NCED5,
NCED6, NCED9, NCRK, NDA1, NDA2, NDB1, NdhL, NdhO, NdhS, NDL2, NDPK1, NDPK2, NDR1, NDT2, NEK2, NEK3, NEK4, NEK5, NEK6, Nek7, NET1A, NET1B, NET1C, NET3A, NF-YA1,
NF-YA3, NF-YA4, NF-YA5, NF-YA6, NF-YA8, NF-YA9, NF-YB11, NF-YB4, NF-YB5, NF-YB8, NF-YC11, NF-YC12, NF-YC3, NF-YC5, NF-YC6, NF-YC7, NF-YC8, NFD3, NFD5, NFD6, NFU1, NFU2, NFU3, NG1, NGA1,
NGA2, NGA3, NHD1, NHD2, NHL12, NHL2, NHL25, NHL3, NHO1, NHX1, NHX2, NHX5, NIA2, NiaP, NIC3, NIG1, NIK2, NIMIN-2, NINJA, NIP1, NIP1;2, NIP3;1, NIP4;1, NIP4;2, NIP5;1,
NIP6;1, NIT1, NIT2, NIT3, NIT4, NLA, NLM1, NLP1, NLP7, NMT2, NOF1, NOGC1, NOI, NOXY38, NP2, nPAP, NPC1, NPC2, NPC3, NPC6, NPG1, NPGR1, NPGR2, NPQ1, NPQ4,
NPQ6, NPQ7, NPR1, NPR3, NPR4, NPY3, NPY5, NQR, NRAMP6, NRB4, NRP1, NRP2, NRPA2, NRPB4, NRPB5, NRPB6A, NRPB6B, NRPB8B, NRPC1, NRPC2, NRPD1A, NRPE3B, NRT1.1, NRT1.5, NRT1.6,
NRT1.7, NRT1.8, NRT1:2, NRT2.2, NRT2.3, NRT2.4, NRT2.5, NRT2:1, NS1, NSF, NSH3, NSH5, NSL1, NSP1, NSP4, NST-K1, NST1, NTL, NTL8, NTL9, NTM1, NTMC2T4, NTMC2T5.2, NTRA, NTRB,
NTT, NTT1, NUA, NUB, NUC, NUDT11, NUDT17, NUDT18, NUDT4, NUDT8, NUDT9, NUDX1, NUDX13, NUDX15, NUDX25, NUDX27, NYC1, OBF5, OBP1, OBP2, OBP3, OBP4, OCT1, OCT2, OCT4,
OCT6, OEP16-1, OEP37, OEP7, OEP80, OFP1, OFP12, OFP13, OFP15, OFP16, OFP5, OFP6, OFP7, OFP8, OFP9, OLEO2, OLEO4, OLI2, OMT1, OMTF3, OPR2, OPR3, OPS, OPT1, OPT2,
OPT3, OPT4, OPT5, OPT6, OPT9, ORA59, ORC1A, ORC1B, ORC5, ORG1, ORG4, ORP1A, ORP1B, ORP1C, ORP1D, ORP2A, ORP2B, ORP4A, ORP4C, ORS1, OS9, OSB3, OSM34, OTP43, OTP81,
OTP85, OTS2, OVA4, OVA6, OWL1, OXS2, OZF1, OZF2, P1R1, P1R3, p24delta5, P40, P4H13, P5CS1, P5CS2, PA2, PAA1, PAB1, PAB5, PAB8, PABN1, PAD3, PAD4, PAE1, PAE2,
PAF1, PAF2, PAI2, PAKRP1, PAL2, PAL3, PAL4, PAO1, PAO2, PAO4, PAO5, PAP10, PAP11, PAP14, PAP15, PAP18, PAP19, PAP2, PAP21, PAP24, PAP25, PAP27, PAP3, PAP5, PAP7,
PAP8, PAP9, PAPP2C, PAPS3, PAR1, PARP1, PARVUS, PAT1, PAT2, PATL1, PBB1, PBE1, PBF1, PBP1, pBRP2, PBS1, PBS2, PCAP1, PCFS4, PCK1, PCK2, PCL1, PCME, PCN, PCR1,
PCR2, PCS1, PD1, PDC3, PDCB5, PDE135, PDE149, PDE318, PDE327, PDE338, PDF1, PDF1.2c, PDF1.3, PDF1.5, PDF1A, PDF2, PDF2.5, PDIL1-2, PDIL1-3, PDIL1-5, PDIL1-6, PDIL5-3, PDLP1, PDLP2, PDLP3,
PDLP6, PDLP7, PDLP8, PDV1, PDX1.2, PE11, PECT1, PEL1, PEL3, PELPK2, PEN1, PEN2, PEN3, PEP, PEP7, PEPR1, PEPR2, PER1, PER4, PER64, PERK1, PERK10, PERK11, PERK13, PERK15,
PERK2, PERK4, PES2, PETC, PEX11B, PEX12, PEX14, PEX4, PFA-DSP1, PFA-DSP2, PFA-DSP3, PFA-DSP4, PFA-DSP5, PFD1, PFD3, PFD5, PFK1, PFK3, PFK5, PFK6, PFK7, PFN2, PFS2, PFT1, PG1,
PG2, PGAZAT, PGDH, PGL1, PGL2, PGL5, PGLCT, PGM, PGP1, PGPS2, PGR5, PGR5-LIKE A, PGR7, PGRL1B, PGSIP1, PGSIP3, PGSIP4, PGSIP5, PGSIP7, PGSIP8, PGY2, PH1, PHB, PHB3, PHB4,
PHE1, PHL1, PHO1, PHO1;H1, PHO2, PHOT1, PHOT2, PHR1, PHS1, PHT1;1, PHT1;2, PHT1;3, PHT1;4, PHT1;6, PHT1;8, PHT4;1, PHT4;2, PHT4;3, PHT4;5, PHV, PHYD, PHYLLO, PI, PI4K GAMMA 7, PID,
PID2, PIF3, PIF4, PIL1, PIL2, PIL5, PIL6, PIMT1, PIMT2, PIN1, PIN3, PIN4, PIN5, PIN6, PIN7, PIN8, PIP1;4, PIP1;5, PIP1A, PIP1B, PIP1C, PIP2;4, PIP2;5, PIP2;8, PIP2A,
PIP2B, PIP2E, PIP3, PIP5K1, PIP5K2, PIP5K9, PIPK10, PIR121, PIRL3, PIRL4, PIRL5, PIRL6, PIRL7, PIRL8, PIRL9, PIT1, PK1B, PK3, PKL, PKp3, PKS1, PKT4, PLA-I{beta]2, PLA-I{gamma}1, PLA2-ALPHA,
PLA2-DELTA, PLA2A, PLAT1, PLAT2, PLAT3, PLC1, PLC2, PLC5, PLC9, PLDALPHA1, PLDALPHA2, PLDALPHA3, PLDBETA2, PLDDELTA, PLDGAMMA1, PLDGAMMA2, PLDP1, PLDP2, PLE, PLL1, PLL3, PLL4, PLL5, PLP1, PLP6,
PLP8, PLP9, PLPB, PLT1, PLT2, PMAT1, PMAT2, PMD1, PMD2, PME2, PME3, PME44, PME5, PME61, PMEI1, PMSR2, PMT1, PMT2, PMT5, PMT6, PNG1, PnsB3, PnsB5, PnsL4, POB1,
POK1, POK2, POL, POLA3, POLGAMMA2, POR, PP2-A11, PP2-A12, PP2-A13, PP2-A14, PP2-A4, PP2-A8, PP2-B12, PP2-B14, PP2-B15, PP2-B4, PP2-B6, PP2-B7, PP2A, PP2A-1, PP2C5, PP2C52, PP2C74, PP2CA, PP5.2,
PPa3, PPa4, PPC1, PPC2, PPC3, PPC4, PPCK1, PPCK2, PPD1, PPD6, PPDK, PPI2, pPLAIIIbeta, PPOX, PPR40, PPX2, PR1, PR5K, PRA1.B2, PRA1.F4, PRA1.G2, PRA1.H, PRAF1, PRB1, PRE1,
PRE5, PREP1, PRF1, PRF3, PRF5, PRHA, PRK1, PRK3, PRK5, PRL1, PRMT3, PRMT4A, PRMT6, PRN, PROPEP1, PROPEP2, PROPEP3, PROPEP4, PROPEP6, PRORP1, PRORP2, PROT1, PROT2, PRP1, PRP3,
PRP39, PRP39-2, PRP4, PRP40A, PRP40C, PRR1, PRR2, PRR5, PRS, PRT1, Prx37, PRXCA, PRXCB, PRXIIF, PRXR1, PS2, PSAE-1, PSAH-1, PSAH2, PSAT, PSB27, PSB28, PSBP-2, PSBR, PSBW,
PSBY, PSD2, PSF1, PSI-P, PSK3, PSK4, PSK5, PSK6, PSKR2, PSRP2, PSRP3/1, PSS1, PSY1R, PTAC12, PTAC16, PTAC7, PTF1, PTI1-4, PTL, PTM, PTR1, PTR2, PTR3, PTR4, PTR6,
PUB12, PUB15, PUB17, PUB18, PUB19, PUB22, PUB23, PUB25, PUB26, PUB29, PUB39, PUB4, PUB43, PUB45, PUB8, PUB9, PUCHI, PUM10, PUM11, PUM12, PUM13, PUM14, PUM15, PUM25, PUM3,
PUM4, PUM7, PUM8, PUMP1, PUP1, PUP11, PUP14, PUP3, PUP4, PUP5, PUT2, PUX2, PUX3, PUX4, PVA12, PXY, PYD1, PYD4, PYE, PYK10, PYL1, PYL12, PYL13, PYL2, PYL6,
QRT1, QRT2, QRT3, QS, QUL1, QUL2, QWRF2, QWRF4, QWRF8, RA-5, RAB7A, RAB8C, RABA1b, RABA1e, RABA2c, RABA2D, RABA5a, RABA5d, RABA6a, RABA6b, RABB1a, RABC2A, RABC2b, RABG1, RABG3c,
RABG3d, RABH1a, RABH1c, RABH1d, RAC10, RAC2, RAD23B, RAD23D, RAD4, RAD51B, RAD51C, RAD9, RALF1, RALF23, RALFL10, RALFL15, RALFL19, RALFL20, RALFL21, RALFL22, RALFL24, RALFL26, RALFL27, RALFL30, RALFL31,
RALFL33, RALFL4, RALFL5, RALFL6, RALFL7, RALFL9, RAN-1, RAN1, RAN4, RANBP1, RAP2.1, RAP2.10, RAP2.2, RAP2.4, RAP2.6, Rap2.6L, RAP2.7, RAP2.9, RAV1, RAV2, RAX2, RBE, RBL, RBL1, RBL15,
RBL2, RBL3, RBL4, RBL6, RBL7, RBOH F, RBOHA, RBOHB, RBP-DR1, RBP1, RBP31, RBP47B, RCA, RCAR1, RCAR3, RCD1, RCE1, RCI2B, RCK, RD19, RD2, RD21A, RD21B, RD22, RD28,
RDM4, RDR1, RDR2, RDUF1, RECQ4A, RECQ4B, RECQL2, RECQSIM, REF6, REN1, RER1B, REV, REV1, RFC1, RFL1, RFNR1, RFNR2, RFO1, RFR1, RGA1, RGE1, RGF1, RGF2, RGF3, RGF7,
RGF8, RGF9, RGL1, RGLG2, RGLG3, RGLG4, RGP2, RGP4, RGP5, RGTA2, RGXT1, RGXT3, RH39, RH8, RHA1, RHA1A, RHA1B, RHA2A, RHA2B, RHA3A, RHA3B, RHB1A, RHC2A, RHD1, RHD3,
RHD6, RHL41, RHON1, RHS12, RHS14, RHS6, RHS8, RIC1, RIC10, RIC3, RIC4, RIC5, RID2, RIK, RIN13, RIN3, RIN4, RING, RIP2, RIP3, RIP4, RIPK, RK1, RK3, RKD1,
RKD2, RKD3, RKD4, RKF1, RKF3, RKL1, RKP, RL2, RL4, RL5, RL6, RLK, RLK1, RLK4, RLK902, RLM1, RLM3, RLP1, RLP11, RLP20, RLP21, RLP28, RLP29, RLP32, RLP34,
RLP35, RLP38, RLP4, RLP42, RLP44, RLP45, RLP47, RLP49, RLP5, RLP51, RLP55, RLT2, RMA1, RMA2, RMF, RMI1, RNEE/G, RNR2A, RNS1, ROC2, ROC3, ROC5, ROC7, ROD1, ROF1,
ROP2, ROP9, ROPGAP3, ROPGEF10, ROPGEF13, ROPGEF14, ROPGEF3, ROPGEF4, ROPGEF6, ROT3, ROT4, ROXY1, RP1, RPC14, RPF2, RPH1, RPI2, RPK1, RPL, RPL15, RPL18, RPL18AA, RPN13, RPP4, rps15ae,
RPS18C, RPS5B, RPT2, RPT2a, RPT5A, RR1, RR10, RR12, RR13, RR16, RR19, RR2, RR21, RR22, RR24, RR3, RR5, RRA1, RRA2, RRA3, RRC1, RRTF1, RS2Z32, RSH1, RSH2,
RSL1, RSL2, RSL4, RSR4, RST1, RSZ22a, RTE1, RTFL1, RTFL12, RTFL14, RTFL16, RTFL17, RTFL18, RTFL19, RTFL2, RTFL21, RTFL3, RTFL4, RTFL5, RTFL6, RTFL7, RTFL8, RTFL9, RTM1, RTNLB13,
RTNLB3, RTV1, RUG2, RUL1, RUP1, RUP2, RUS6, RUXF, RVE1, RVE2, RWA1, RXF12, RXF26, RXW8, SAB, SAC3A, SAC3C, SAC52, SAC8, SAC9, SADHU1-2, SADHU3-1, SADHU4-1, Sadhu4-2, SADHU5-1,
SADHU5-2, SADHU6-1, SAG12, SAG13, SAG20, SAG21, SAG29, SAH7, SAHH2, SAL1, SAL2, SAM-2, SAMBA, SAMC1, SAMTL, SAP, SAP130a, SAP7, SAR1, SAR2, SARD1, SARK, SAUR15, SAUR20, SAUR21,
SAUR36, SAUR75, SAUR9, SAY1, SBE2.1, SBH2, SBP3, SBT1.3, SBT3.12, SBT3.3, SBT3.5, SBT4.12, SBT4.13, SBT5.4, SC3, SCA3, SCAMP3, SCAMP5, SCAR4, SCE1, SCI1, SCL1, SCL14, SCL33, SCL8,
SCN1, SCO3, scpl1, SCPL11, SCPL12, SCPL13, SCPL19, scpl2, scpl20, scpl22, scpl23, scpl25, scpl28, scpl3, scpl31, SCPL32, scpl33, SCPL34, scpl35, scpl36, scpl38, scpl39, scpl40, SCPL43, scpl44,
SCPL45, scpl48, scpl50, SCPL51, scpl6, SCPL9, SCRL10, SCRL11, SCRL12, SCRL14, SCRL15, SCRL16, SCRL19, SCRL21, SCRL23, SCRL24, SCRL26, SCRL4, SCRL5, SCRL6, SCRL8, SCRL9, SCRM2, SD2-5, SDE3,
SDE5, SDG11, SDG2, SDG20, SDG21, SDG25, SDG29, SDG38, SDG4, SDH2-2, SDH4, SDH8, SDP6, SDR1, SDR2, SDR5, SDS, SEC14, SEC15B, SEC61 BETA, SEC8, SEF, SEH, SEN1, SEOR1,
SEP1, SEP2, SEP3, SEP4, SERAT2;1, SERAT2;2, SERK1, SERK4, SERK5, SERPIN1, SEU, SEX1, SFGH, SFH3, SFP1, SFP2, SFR2, SFR6, SGF29b, SGP1, SGP2, SGR5, SGR9, SGS3, SGT1A,
SGT1B, SHB1, SHH1, SHI, SHL1, SHM1, SHN1, SHN3, SHOT1, SHP1, SHP2, SHR, SHT, SHV3, SHW1, SHY2, SIAR1, SIB1, SIEL, SIGE, SIM, SINAT2, SIP1, SIP1A, SIP2,
SIP2;1, SIP3, SIP4, SIR, SIZ1, SK 11, SK11, SK13, SK14, SK16, SK18, SK19, SK20, SK3, SK4, SK8, SK9, SKB1, SKdZeta, SKIP16, SKIP2, SKOR, SKP1, SKP2A, SKP2B,
SKS1, sks12, sks16, sks18, SKS2, sks4, sks5, SKS6, sks7, SKU5, SLAH1, SLAH3, SLD5, SLK1, SLK2, SLOMO, SLP2, SLP3, SLY1, SLY2, SMAP1, SMAP2, SMB, SMG7, SMO1-1,
SMT3, SMZ, SNAP30, SNC1, SNF4, SNF7.2, SNG1, SNL3, SNL4, SNL5, SNOR111, SNOR95, SNRK2-8, SNRK2.1, SNRK2.2, SNRK2.3, SNRK2.5, SNRK2.7, SNRK2.9, SNX1, SNZ, SOB3, SOB5, SOBER1, SOFL2,
SOG1, SOL1, SOM, SON1, SOS2, SOS3, SOS5, SOT7, SOUL-1, SP1L1, SP1L2, SP1L3, SP1L4, SP1L5, SPA3, SPA4, SPC98, SPCH, SPDS1, SPDS2, SPDS3, SPH1, SPHK1, SPIK, SPK1,
SPL1, SPL10, SPL11, SPL12, SPL14, SPL3, SPL4, SPL7, SPL8, SPL9, SPO11-2, SPPL2, SPPL4, SPPL5, SPR1, SPS1F, SPS2, SPS2F, SPT, SPT16, SPX4, SPY, SQD2, SQE2, SQE3,
SQE6, SQP2, SQS2, SR1, SRC2, SRF3, SRF5, SRF6, SRF7, SRF8, SRFR1, SRG1, SRP2, SRS2, SRS3, SRS6, SRS7, SRT1, SS2, SSI2, SSL1, SSL3, SSP, SSP4, SSR16,
ST2A, ST2B, ST4A, ST4C, STI, STK, STL2P, STM, STN7, STO, STOMAGEN, STOP1, STP1, STP11, STP14, STP2, STP4, STP6, STP9, STR16, STRS1, STS, STT3A, STY2, STY46,
STY8, STZ, SUA, SUB, SUC1, SUC2, SUC5, SUC7, SUC9, SUE4, SUFE2, SULTR1;1, SULTR1;2, SULTR1;3, SULTR2;1, SULTR3;1, SULTR3;2, SULTR3;4, SULTR3;5, SULTR4;1, SULTR4;2, SUMM2, SUMO3, SUP, SUR1,
SURF1, SUS1, SUS4, SUS5, SUT2, SUT4, SUV2, SUVH1, SUVH6, SUVR4, SVL1, SVL2, SVP, SVR1, SWEET1, SWEET11, SWEET12, SWEET13, SWEET14, SWEET16, SWEET17, SWEET2, SWEET3, SWEET4, SWEET7,
SWEET8, SWEET9, SWN, SYNC1, SYP112, SYP125, SYP21, SYP61, SYP71, SYP72, SYTA, SYTD, SZF1, TAA1, TAAC, TADA, TAF11, TAF12, TAF4B, TAF5, TAFII59, TAG1, TAO1, TAP46, TAR1,
TAS1A, TAS1C, TAS2, TAS3, TAS3b, TAT3, TBL10, TBL14, TBL15, TBL16, TBL19, TBL2, TBL20, TBL22, TBL23, TBL25, TBL26, TBL28, TBL3, TBL32, TBL33, TBL34, TBL37, TBL38, TBL39,
TBL41, TBL42, TBL6, TBL7, TBL8, TBL9, TBP2, TCH2, TCH3, TCL1, TCP-1, TCP10, TCP11, TCP12, TCP14, TCP15, TCP16, TCP17, TCP2, TCP20, TCP24, TCP3, TCP4, TCP5, TCP8,
TCTP, TCX2, TDP1, TDR1, TDT, TEL1, TEM1, TET13, TET14, TET15, TET3, TET5, TET8, TET9, TFIIS, TFL2, TGA10, TGA3, TGA4, TGA9, TGG1, TGG2, TH1, TH7, TH9,
THA1, THA2, THAS1, THE1, THI1, THIC, THO1, THO5, THO7, THY-2, TI1, TI2, TIC, Tic20-IV, TIFY7, TIFY8, TIL1, TIL2, TIM17-1, TIM17-3, TIM44-2, TINY2, TIP1;3, TIP2, TIP3;1,
TIP4;1, TIR1, TKI1, TKL, TKPR2, TL29, TLL1, TLP10, TLP11, TLP2, TMKL1, TMN1, TMO6, TMT1, TMT2, tny, TO1, TO2, TOC64-III, TOE2, TOE3, TOM1, TOM20-3, TOM22-V, TOM3,
TOM6, TOP1ALPHA, TOP1BETA, TOPII, TOPP1, TOPP4, TOPP6, TOPP8, TOPP9, TOR, TPD1, TPK2, TPK4, TPL, TPP2, TPPB, TPPD, TPPE, TPPF, TPPG, TPPH, TPPI, TPPJ, TPR1, TPR12,
TPR13, TPR2, TPR4, TPR7, TPR9, TPS02, TPS03, TPS04, TPS1, TPS10, TPS11, TPS12, TPS13, TPS14, TPS4, TPS5, TPS8, TPX1, TPX2, TRE1, TRFL1, TRFL2, TRFL6, TRFL9, TRH1,
TRI, TRM10, TRM11, TRM12, TRM17, TRM18, TRM19, TRM21, TRM22, TRM23, TRM25, TRM26, TRM27, TRM28, TRM30, TRM33, TRM34, TRM4, TRN1, TRN2, TRO, TRP1, TRX2, TRX5, TRY,
TRZ1, TS1, TSA1, TSC10B, TSD2, TSF, TSM1, TSO2, TT1, TT10, TT16, TT2, TT5, TT7, TTA1, TTG1, TTG2, TTL, TTL1, TTL2, TTL3, TTL4, TTN8, TUA3, TUA5,
TUB1, TUB2, TUB5, TUB6, TUB8, Tudor1, TUF, TXND9, TXR1, TYRDC, U1.5, U1A, U2B'', U3B, U49.1, UBC10, UBC11, UBC14, UBC17, UBC22, UBC23, UBC25, UBC26, UBC29, UBC31,
UBC36, UBC37, UBC6, UBC8, UBC9, UBP15, UBP19, UBP22, UBP23, UBP25, UBP3, UBP9, UBQ1, UBQ12, UBQ4, UBQ5, UBQ7, UBQ8, UCC2, UCL1, UCN, UCNL, UCP2, UCP5, UEV1D-4,
UGD1, UGD2, UGD3, UGE5, UGLYAH, UGP1, UGP3, UGT71C1, UGT71C5, UGT72E1, UGT72E2, UGT72E3, UGT73B2, UGT73B3, UGT73B5, UGT73C1, UGT73C7, UGT73D1, UGT74B1, UGT74D1, UGT74F2, UGT76B1, UGT76D1, UGT78D1, UGT78D2,
UGT78D3, UGT84A1, UGT84A2, UGT84A4, UGT84B1, UGT84B2, UGT85A2, UGT88A1, UGT89B1, UK/UPRT1, UKL2, UKL5, ULT2, UMAMIT10, UMAMIT11, UMAMIT12, UMAMIT13, UMAMIT14, UMAMIT17, UMAMIT19, UMAMIT20, UMAMIT21, UMAMIT22, UMAMIT25, UMAMIT26,
UMAMIT27, UMAMIT28, UMAMIT29, UMAMIT3, UMAMIT30, UMAMIT31, UMAMIT32, UMAMIT33, UMAMIT34, UMAMIT35, UMAMIT36, UMAMIT38, UMAMIT4, UMAMIT41, UMAMIT42, UMAMIT44, UMAMIT45, UMAMIT46, UMAMIT47, UMAMIT8, UND, UNE10, UNE12, UNE14, UNE17,
UNE2, UNE5, UNE7, UNE9, UPB1, UPF3, UPI, UPL2, UPL4, UPL6, UPL7, UPM1, UPS5, URH1, USPL1, UTR1, UTR3, UTR6, UVH3, UVI4-LIKE, UVR8, UXS3, UXS5, VAG2, VAMP725,
VAR3, VCL1, VDAC2, VDAC3, VDAC5, VEL1, VEL2, VEP1, VFB1, VFB2, VHA-A1, VHA-A2, VHA-A3, VHA-E3, VIIIA, VIIIB, VIK, VIM1, VIM2, VIM3, VIM4, VIN3, VIP1, VIP4, VIP5,
VIT1, VLN1, VLN3, VLN4, VND1, VND7, VOZ1, VPS2.1, VPS24.2, VPS41, VPS60.2, VPS9A, VRN1, VRN5, VSP1, VSP2, VSR1, VSR2, VSR6, VTC5, VTE5, VTI13, WAG1, WAG2, WAK2,
WAK5, WAKL1, WAKL5, WAT1, WAVE2, WAVH1, WAVH2, WCRKC1, WDL1, WDR5a, WEB1, WES1, WIH1, WIN1, WIN2, WIP3, WIP4, WIP5, WIT2, WLIM2a, WNK1, WNK2, WNK4, WNK5, WNK6,
WNK7, WNK9, WOL, WOX1, WOX11, WOX12, WOX13, WOX14, WOX2, WOX4, WOX5, WOX7, WOX8, WPP1, WPP2, WPP3, WR3, WRI1, WRI4, WRKY10, WRKY11, WRKY12, WRKY13, WRKY14, WRKY15,
WRKY17, WRKY2, WRKY21, WRKY22, WRKY23, WRKY24, WRKY27, WRKY28, WRKY29, WRKY3, WRKY30, WRKY31, WRKY35, WRKY38, WRKY39, WRKY40, WRKY41, WRKY42, WRKY43, WRKY45, WRKY46, WRKY47, WRKY48, WRKY49, WRKY50,
WRKY53, WRKY54, WRKY55, WRKY56, WRKY57, WRKY58, WRKY59, WRKY6, WRKY61, WRKY62, WRKY64, WRKY65, WRKY67, WRKY69, WRKY7, WRKY70, WRKY71, WRKY72, WRKY74, WRKY75, WRKY8, WRR4, WSD1, WSIP2, WUS,
XBAT31, XBAT32, XBCP3, XCP2, XCT, XDH2, XERICO, XGD1, XI-I, XIB, XIC, XID, XIG, XIH, XIK, XIP1, XLG1, XND1, XPB1, XPO1A, XPO1B, XRCC2, XRCC4, XRI1, XRN2,
XRN4, XSP1, XTH1, XTH10, XTH12, XTH14, XTH15, XTH16, XTH17, XTH18, XTH2, XTH20, XTH21, XTH24, XTH26, XTH29, XTH3, XTH30, XTH31, XTH32, XTH33, XTH4, XTH6, XTH7, XTH8,
XYL1, XYL4, XYP2, Y14, YAB2, YAB5, YAK1, YAO, YDA, YLS5, YLS7, YLS9, YSL1, YSL2, YSL3, YSL6, YSL7, YSL8, YUC1, YUC10, YUC11, YUC2, YUC3, YUC4, YUC5,
YUC6, YUC7, YUC8, YUC9, YY1, Z-ISO, ZAC, ZAR1, ZAT7, ZCF37, ZCF61, ZF1, ZF14, ZF2, ZF3, ZFHD1, ZFN2, ZFP1, ZFP10, ZFP2, ZFP3, ZFP4, ZFP5, ZFP6, ZFP7,
ZFP8, ZIGA4, ZIP1, ZIP11, ZIP12, ZIP2, ZIP3, ZIP5, ZIP6, ZIP7, ZIP9, ZML2, ZPR1, ZPR3, ZPR4, ZW18, ZW2, ZW9, ZWI, ZYP1b
